Organism: Gallus gallus
Source: Gene Ontology annotations
Aspect: molecular function
Evidence codes: IBA biological aspect of ancestor; IEA electronic annotation

Genes annotated directly (1):
- GCDH (glutaryl-CoA dehydrogenase): enables, IBA

Genes annotated directly: enables, IEA (5):
SCP2, ACBD7, ACOT7, ECI2, ACBD3

Genes annotated directly: enables, IEA; IBA (4):
DBI, ACBD6, ACBD5, ACBD4

Further genes annotated to more specific terms (1):
- FABP1 (fatty acid binding protein 1)

GO term: fatty-acyl-CoA binding
Binding to a fatty-acyl-CoA, any derivative of coenzyme A in which the sulfhydryl group is in thiolester linkage with a fatty acyl group.
Identifier: GO:0000062
Synonyms: fatty-acyl-coenzyme A binding
Parent terms: is a acyl-CoA binding; is a fatty acid derivative binding
Child terms with annotated genes: long-chain fatty acyl-CoA binding (3)
